Organism: Homo sapiens
Source: Enrichr library Rare Diseases AutoRIF Gene Lists
Set type: genes associated with a disease
Resource: https://amp.pharm.mssm.edu/geneshot/

Genes (46):
BAD, NF1, DDX41, DDIT3, KIT, HP, SACS, MYH11, FLT3, CBFB, BCR, GATA2, PF4, LOX, FGFR1, CASP3, GSKIP, LOXL2, BAX, MYH10, PCM1, CEL, CEBPA, RUNX1T1, TFAP2A,
C2, ABL1, ATG2B, BCL2, TERT, ANKRD26, PDGFRB, PAX5, ERG, BAK1, JAK2, SRP72, MYH9, ETS1, ETV6, LOXL3, FLI1, RUNX1, TFAP2C, PDGFRA, LOXL1

Gene list: Familial platelet disorder with associated myeloid malignancy
